Organism: Homo sapiens
Source: Gene Ontology annotations
Aspect: cellular component
Evidence codes: IEA electronic annotation

Genes annotated directly (1):
- SPTBN2 (spectrin beta, non-erythrocytic 2): is active in, IEA

GO term: postsynaptic spectrin-associated cytoskeleton
The portion of the spectrin-associated cytoskeleton contained within the postsynapse.
Identifier: GO:0099189
Parent terms: is a spectrin-associated cytoskeleton; is a postsynaptic cytoskeleton
